Organism: Macaca mulatta
Source: Gene Ontology annotations
Aspect: biological process
Evidence codes: IEA electronic annotation

Genes annotated directly (1):
- EIF4ENIF1 (eukaryotic translation initiation factor 4E nuclear import factor 1): involved in, IEA

GO term: negative regulation of deadenylation-dependent decapping of nuclear-transcribed mRNA
Any process that stops, prevents, or reduces the frequency, rate or extent of deadenylation-dependent decapping of nuclear-transcribed mRNA.
Identifier: GO:0106289
Parent terms: is a regulation of deadenylation-dependent decapping of nuclear-transcribed mRNA; is a negative regulation of mRNA catabolic process
Regulates: negatively regulates deadenylation-dependent decapping of nuclear-transcribed mRNA
